peptidyl-cysteine S-nitrosylation
Escherichia coli K-12, Gene Ontology annotations

The covalent addition of a nitric oxide (NO) group to the sulphur (S) atom of a cysteine residue in a protein, to form peptidyl-S-nitrosyl-L-cysteine.

Identifier: GO:0018119
Synonyms: protein S-nitrosylation; S-nitrosylation
Parent terms: is a protein nitrosylation
Child terms with annotated genes: peptidyl-cysteine S-trans-nitrosylation (1)
Aspect: biological process
Evidence codes: IMP mutant phenotype

Genes annotated directly (1):
- hcp (protein S-nitrosylase): acts upstream of or within, IMP PMID:29358078
